Organism: Homo sapiens
Source: Harmonizome dataset GO Biological Process Annotations 2015
Set type: biological process

Genes (32):
ZBTB18, FAIM2, PTPRS, LHX1, FOXP2, CYP11A1, MECP2, GART, SDF4, SSTR2, PFDN1, ATIC, TP53, CNTN1, SSTR3, LMX1A, NCOA1, CDK5R1, HAP1, NEUROD1, ATRN, NR2C2, SCN5A, CDK5R2, MYO16,
SSTR1, GBX2, RPGRIP1L, PTF1A, SEMA4C, PAX6, NLGN4X

Gene set: cerebellum development
The process whose specific outcome is the progression of the cerebellum over time, from its formation to the mature structure. The cerebellum is the portion of the brain in the back of the head between the cerebrum and the pons. In mice, the cerebellum controls balance for walking and standing, modulates the force and range of movement and is involved in the learning of motor skills. (Gene Ontology, GO_0021549)
Link: http://amigo.geneontology.org/amigo/term/GO:0021549
